Organism: Bos taurus
Source: Gene Ontology annotations
Aspect: biological process
Evidence codes: IBA biological aspect of ancestor; IEA electronic annotation

Genes annotated directly (4):
- CCL5 (C-C motif chemokine ligand 5): involved in, IEA
- IGF1 (insulin like growth factor 1): involved in, IEA
- PDGFB (platelet derived growth factor subunit B): involved in, IEA
- PDGFRB (platelet derived growth factor receptor beta): involved in, IBA; IEA

Further genes annotated to more specific terms (5):
DOCK4, DOCK5, AIF1, NR4A3, IGFBP5

GO term: positive regulation of smooth muscle cell migration
Any process that activates, maintains or increases the frequency, rate or extent of smooth muscle cell migration.
Identifier: GO:0014911
Parent terms: is a regulation of smooth muscle cell migration; is a positive regulation of cell migration
Regulates: positively regulates smooth muscle cell migration
Child terms with annotated genes: positive regulation of smooth muscle cell chemotaxis (1); positive regulation of vascular associated smooth muscle cell migration (4)
